Gene list: SH3 2
Species: Homo sapiens
Database: Enrichr library Pfam InterPro Domains
Set type: genes whose proteins contain a domain or belong to a family
Resource: ftp://ftp.ebi.ac.uk/pub/databases/interpro/

Genes (54):
- FCHSD1 (FCH and double SH3 domains 1)
- CASKIN2 (CASK interacting protein 2)
- TJP1 (tight junction protein 1)
- SASH1 (SAM and SH3 domain containing 1)
- FYB1 (FYN binding protein 1)
- MIA (MIA SH3 domain containing)
- STAC2 (SH3 and cysteine rich domain 2)
- SH3RF2 (SH3 domain containing ring finger 2)
- STAC (SH3 and cysteine rich domain)
- DOCK2 (dedicator of cytokinesis 2)
- ITSN2 (intersectin 2)
- MPP4 (MAGUK p55 scaffold protein 4)
- VAV3 (vav guanine nucleotide exchange factor 3)
- DOCK4 (dedicator of cytokinesis 4)
- ARHGEF37 (Rho guanine nucleotide exchange factor 37)
- TJP2 (tight junction protein 2)
- BAIAP2 (BAR/IMD domain containing adaptor protein 2)
- SASH3 (SAM and SH3 domain containing 3)
- PALS1 (protein associated with LIN7 1, MAGUK p55 family member)
- MCF2L (MCF.2 cell line derived transforming sequence like)
- SAMSN1 (SAM domain, SH3 domain and nuclear localization signals 1)
- MYO15A (myosin XVA)
- SH3TC2 (SH3 domain and tetratricopeptide repeats 2)
- SH3D19 (SH3 domain containing 19)
- MPP2 (MAGUK p55 scaffold protein 2)
- TSPOAP1 (TSPO associated protein 1)
- ARHGEF5 (Rho guanine nucleotide exchange factor 5)
- SHANK1 (SH3 and multiple ankyrin repeat domains 1)
- DLG5 (discs large MAGUK scaffold protein 5)
- RIMBP2 (RIMS binding protein 2)
- SH3BP4 (SH3 domain binding protein 4)
- CASK (calcium/calmodulin dependent serine protein kinase)
- STAC3 (SH3 and cysteine rich domain 3)
- MPP1 (MAGUK p55 scaffold protein 1)
- DOCK3 (dedicator of cytokinesis 3)
- MACC1 (MET transcriptional regulator MACC1)
- CRKL (CRK like proto-oncogene, adaptor protein)
- BAIAP2L2 (BAR/IMD domain containing adaptor protein 2 like 2)
- VAV2 (vav guanine nucleotide exchange factor 2)
- PALS2 (protein associated with LIN7 2, MAGUK p55 family member)
- CRK (CRK proto-oncogene, adaptor protein)
- RUSC2 (RUN and SH3 domain containing 2)
- MYO7B (myosin VIIB)
- MIA3 (MIA SH3 domain ER export factor 3)
- DNMBP (dynamin binding protein)
- MPP7 (MAGUK p55 scaffold protein 7)
- KALRN (kalirin RhoGEF kinase)
- SRMS (src-related kinase lacking C-terminal regulatory tyrosine and N-terminal myristylation sites)
- ZDHHC6 (zDHHC palmitoyltransferase 6)
- IPR011511
- CASKIN1 (CASK interacting protein 1)
- MPP3 (MAGUK p55 scaffold protein 3)
- MIA2 (MIA SH3 domain ER export factor 2)
- OTOR (otoraplin)
